# PMC11202538__F3

Organism: Homo sapiens
Source: Harmonizome dataset PFOCR Pathway Figure Associations 2024
Set type: pathway
Association: protein-pathway associations extracted from figures in published literature
Measurement: association by literature curation

Targeting the Shh signalling pathway regulators (Pathway Figure Optical Character Recognition, )

Genes (8):
SHH, GLI1, NANOG, PTCH1, SMO, GLI2, SUFU, SOX2

Study: PMC11202538
Link: https://pfocr.wikipathways.org/figures/PMC11202538__F3.html
